Organism: Homo sapiens
Source: Gene Ontology annotations
Aspect: molecular function
Evidence codes: IBA biological aspect of ancestor; IDA direct assay; IEA electronic annotation; IMP mutant phenotype

Genes annotated directly (1):
- ADRB3 (adrenoceptor beta 3): enables, IDA PMID:10188996; IDA PMID:10207024; IDA (has input GNAS) PMID:2570461; IDA (part of adenylate cyclase-activating adrenergic receptor signaling pathway; has input GNAS) PMID:8641219; 4 more

GO term: beta3-adrenergic receptor activity
Combining with epinephrine or norepinephrine to initiate a change in cell activity via activation of a G protein, with pharmacological characteristics of beta3-adrenergic receptors.
Identifier: GO:0015052
Synonyms: beta3 adrenoceptor
Parent terms: is a beta-adrenergic receptor activity
